Organism: Mus musculus
Source: Enrichr library MGI Mammalian Phenotype Level 4 2024
Set type: genes associated with a phenotype
Resource: http://www.informatics.jax.org/

Genes (104):
- Abhd6 (abhydrolase domain containing 6)
- Acsl5 (acyl-CoA synthetase long-chain family member 5)
- Agt (angiotensinogen)
- Ahr (aryl-hydrocarbon receptor)
- Aip (aryl-hydrocarbon receptor-interacting protein)
- Arb2a (ARB2 cotranscriptional regulator A)
- Arf6 (ARF GTPase 6)
- Arhgef15 (Rho guanine nucleotide exchange factor 15)
- Atp6ap2 (ATPase, H+ transporting, lysosomal accessory protein 2)
- Bag3 (BCL2-associated athanogene 3)
- Bmp5 (bone morphogenetic protein 5)
- C1qtnf7 (C1q and tumor necrosis factor related protein 7)
- Ccdc3 (coiled-coil domain containing 3)
- Ccdc92 (coiled-coil domain containing 92)
- Ccng1 (cyclin G1)
- Cdh5 (cadherin 5)
- Cdk5rap3 (CDK5 regulatory subunit associated protein 3)
- Ces1g (carboxylesterase 1G)
- Chst14 (carbohydrate sulfotransferase 14)
- Cnot6l (CCR4-NOT transcription complex, subunit 6-like)
- Crbn (cereblon)
- Creld2 (cysteine-rich with EGF-like domains 2)
- Cxcl14 (C-X-C motif chemokine ligand 14)
- Dedd (death effector domain-containing)
- Dnajb9 (DnaJ heat shock protein family (Hsp40) member B9)
- Drd2 (dopamine receptor D2)
- Duox2 (dual oxidase 2)
- Dusp1 (dual specificity phosphatase 1)
- Dyrk1a (dual-specificity tyrosine phosphorylation regulated kinase 1a)
- Efemp1 (epidermal growth factor-containing fibulin-like extracellular matrix protein 1)
- Eif2ak4 (eukaryotic translation initiation factor 2 alpha kinase 4)
- Eif3m (eukaryotic translation initiation factor 3, subunit M)
- Eif6 (eukaryotic translation initiation factor 6)
- Epha3 (Eph receptor A3)
- Fabp2 (fatty acid binding protein 2, intestinal)
- Fabp5 (fatty acid binding protein 5, epidermal)
- Fabp6 (fatty acid binding protein 6)
- Fbxl3 (F-box and leucine-rich repeat protein 3)
- Fbxo38 (F-box protein 38)
- G0s2 (G0/G1 switch gene 2)
- Gab1 (growth factor receptor bound protein 2-associated protein 1)
- Gcgr (glucagon receptor)
- Ghr (growth hormone receptor)
- Gnmt (glycine N-methyltransferase)
- Gper1 (G protein-coupled estrogen receptor 1)
- Grb14 (growth factor receptor bound protein 14)
- Hemgn (hemogen)
- Hif1an (hypoxia-inducible factor 1, alpha subunit inhibitor)
- Ilrun (inflammation and lipid regulator with UBA-like and NBR1-like domains)
- Jund (jun D proto-oncogene, AP-1 transcription factor subunit)
- Kcnq1ot1 (KCNQ1 overlapping transcript 1)
- Kiss1 (KiSS-1 metastasis-suppressor)
- Kiss1r (KISS1 receptor)
- Kl (klotho)
- Lgr4 (leucine-rich repeat-containing G protein-coupled receptor 4)
- LINC01157
- Lrrc8c (leucine rich repeat containing 8 family, member C)
- Mapk6 (mitogen-activated protein kinase 6)
- Mapk8ip1 (mitogen-activated protein kinase 8 interacting protein 1)
- Mbd5 (methyl-CpG binding domain protein 5)
- Mdk (midkine)
- Mdm2 (MDM2 proto-oncogene)
- Met (met proto-oncogene, receptor tyrosine kinase)
- Mgat3 (mannoside acetylglucosaminyltransferase 3)
- Atr (ataxia telangiectasia and Rad3 related)
- Mocos (molybdenum cofactor sulfurase)
- Msi2 (musashi RNA-binding protein 2)
- Mstn (myostatin)
- Psap (prosaposin)
- Ncoa3 (nuclear receptor coactivator 3)
- Negr1 (neuronal growth regulator 1)
- Nfe2l2 (nuclear factor, erythroid derived 2, like 2)
- Nono (non-POU-domain-containing, octamer binding protein)
- Notch3 (notch 3)
- Pik3c2g (phosphatidylinositol-4-phosphate 3-kinase catalytic subunit type 2 gamma)
- Pla2g1b (phospholipase A2, group IB, pancreas)
- Pnlip (pancreatic lipase)
- Popdc1 (popeye domain cAMP effector 1)
- Prl (prolactin)
- Prl3d1 (prolactin family 3, subfamily d, member 1)
- Ptn (pleiotrophin)
- Rcan2 (regulator of calcineurin 2)
- SAA3P
- Selenbp1 (selenium binding protein 1)
- Senp1 (SUMO1/sentrin specific peptidase 1)
- Sertad2 (SERTA domain containing 2)
- Sgms1 (sphingomyelin synthase 1)
- Sik3 (SIK family kinase 3)
- Slc25a24 (solute carrier family 25 (mitochondrial carrier, phosphate carrier), member 24)
- Slc39a14 (solute carrier family 39 (zinc transporter), member 14)
- Sox17 (SRY (sex determining region Y)-box 17)
- Sra1 (steroid receptor RNA activator 1)
- Ssbp2 (single-stranded DNA binding protein 2)
- Stard10 (StAR related lipid transfer domain containing 10)
- Stard4 (StAR related lipid transfer domain containing 4)
- Tfap4 (transcription factor AP4)
- Thra (thyroid hormone receptor alpha)
- Tkt (transketolase)
- Tmem248 (transmembrane protein 248)
- Trp53 (transformation related protein 53)
- Wwox (WW domain-containing oxidoreductase)
- Xirp2 (xin actin-binding repeat containing 2)
- Zbtb22 (zinc finger and BTB domain containing 22)
- Zfp521 (zinc finger protein 521)

Gene list: Decreased Liver Weight MP:0003402
